Relations of Homo sapiens HTRA1 in curated interaction databases, through Pathway Commons

HTRA1 interacts with ACTG1 (IntAct) [PMID 19562802]; ADAMTS7 (IntAct) [PMID 21622153]; ALKAL2 (BioGRID) [PMID 33961781]; APOE (BioGRID) [PMID 21163940]; ARHGEF1 (IntAct) [PMID 19562802]; AVP (IntAct/BioGRID) [PMID 28514442, 33961781]; B4GALNT4 (IntAct) [PMID 21622153]; BCAR1 (IntAct) [PMID 28007913]; BMP4 (HPRD) [PMID 14973287]; BRD4 (BioGRID) [PMID 31753913]; CACNA1C (IntAct) [PMID 19562802]; CAST (HPRD) [PMID 15101818]; CDC42 (IntAct) [PMID 21311754]; CDYL (HPRD) [PMID 15101818]; CEACAM8 (BioGRID) [PMID 33961781]; CLPB (IntAct) [PMID 28642151]; COL1A1 (IntAct/HPRD) [PMID 15101818, 21622153]; COL2A1 (HPRD) [PMID 15101818]; COL3A1 (HPRD) [PMID 15101818]; COX5A (HPRD) [PMID 15101818]; CSNK2B (BioGRID) [PMID 21988832]; CTNND2 (IntAct) [PMID 21622153]; DEFA5 (IntAct/BioGRID) [PMID 28514442, 33961781]; DEFB127 (IntAct/BioGRID) [PMID 28514442, 33961781]; DKKL1 (IntAct/BioGRID) [PMID 28514442].
HTRA1 interacts with DVL2 (BioGRID) [PMID 34299191]; DYNLT3 (IntAct) [PMID 21622153]; EIF3F (IntAct) [PMID 21622153]; EIF5A (IntAct) [PMID 19562802]; EZH2 (BioGRID) [PMID 36517590]; FAM107A (BioGRID) [PMID 28604741]; FBLN1 (IntAct) [PMID 21622153]; FCHSD2 (HPRD) [PMID 15101818]; FNDC5 (BioGRID) [PMID 33961781]; FUT1 (IntAct/BioGRID) [PMID 28514442, 33961781]; GDF5 (HPRD) [PMID 14973287]; GOLGA2 (HPRD) [PMID 15101818]; GOLT1B (IntAct/BioGRID) [PMID 26496610]; GRB2 (IntAct) [PMID 12577067]; HTRA4 (IntAct) [PMID 25002585]; HTT (IntAct) [PMID 17500595]; IMPDH1 (BioGRID) [PMID 21988832]; ITGB1 (IntAct) [PMID 19562802]; JAG1 (IntAct) [PMID 29713059]; LRP10 (HPRD) [PMID 15101818]; LTBP1 (BioGRID) [PMID 25369932]; LZTS2 (IntAct) [PMID 21622153]; MAPT (IntAct/DIP/BioGRID) [PMID 22535953, 26436840, 35063084]; MGAT4C (IntAct/BioGRID) [PMID 28514442, 33961781]; MIF (IntAct) [PMID 28726057].
HTRA1 interacts with MSMB (BioGRID) [PMID 33961781]; MT-CO2 (IntAct) [PMID 21622153]; NOG (BioGRID) [PMID 33961781]; NOS3 (IntAct/BioGRID) [PMID 21163940]; OPTC (BioGRID) [PMID 33961781]; PALS1 (IntAct) [PMID 33864728]; PARD6B (HPRD) [PMID 15101818]; REG4 (IntAct/BioGRID) [PMID 28514442, 33961781]; RPS6KA1 (BioGRID) [PMID 30726710]; SEPTIN6 (IntAct) [PMID 19562802]; SNAP25 (IntAct) [PMID 19562802]; SP110 (BioGRID) [PMID 31753913]; SPINK4 (IntAct/BioGRID) [PMID 28514442, 33961781]; SPRING1 (IntAct/BioGRID) [PMID 28514442, 33961781]; SVBP (IntAct) [PMID 19562802]; TACC3 (IntAct) [PMID 19562802]; TAF1 (BioGRID) [PMID 31753913]; TENT5A (BIND/IntAct/BioGRID/HPRD) [PMID 15231748]; TGOLN2 (BioGRID) [PMID 35696571]; THBS1 (IntAct) [PMID 29572155]; TMEM25 (IntAct/BioGRID) [PMID 26186194, 28514442, 33961781]; TRIM67 (BioGRID) [PMID 36215168]; TSC2 (IntAct) [PMID 21622153]; TUBB2A (IntAct) [PMID 21622153]; WAC (IntAct) [PMID 21622153].
HTRA1 interacts with XIAP (IntAct/BioGRID) [PMID 21387310, 28642151].